Organism: Homo sapiens
Source: Gene Ontology annotations
Aspect: biological process
Evidence codes: IBA biological aspect of ancestor; IDA direct assay; IEA electronic annotation; ISS sequence or structural similarity; NAS non-traceable author statement

Genes annotated directly (4):
- GLS2 (glutaminase 2): involved in, IBA
- CAD (carbamoyl-phosphate synthetase 2, aspartate transcarbamylase, and dihydroorotase): involved in, ISS
- GLS (glutaminase): involved in, NAS PMID:10719215; IDA PMID:22049910; IBA; IEA
- ARHGAP11B (Rho GTPase activating protein 11B): acts upstream of positive effect, IDA PMID:31883789

Genes annotated directly: involved in, IEA (6):
OAT, ALDH18A1, PYCR3, PYCR1, PYCR2, GOT2

GO term: L-glutamine catabolic process
The chemical reactions and pathways resulting in the breakdown of L-glutamine.
Identifier: GO:0006543
Synonyms: glutamine breakdown; glutamine catabolism; glutamine degradation
Parent terms: is a L-glutamine metabolic process; is a amino acid catabolic process; is a proteinogenic amino acid catabolic process
